Organism: Mus musculus
Source: miEAA, GO Annotations indirect mature

microRNAs (11):
mmu-miR-181a-5p, mmu-miR-3076-5p, mmu-miR-335-3p, mmu-miR-466d-5p, mmu-miR-466i-5p, mmu-miR-466k, mmu-miR-466l-5p, mmu-miR-493-3p, mmu-miR-669b-5p, mmu-miR-7b-5p, mmu-miR-9-5p

microRNA set: regulation of midbrain dopaminergic neuron differentiation (GO:1904956)
